protein transport variant WBPhenotype:0001864
Caenorhabditis elegans, WormEnrichr library RNAi Phenotypes WormBase 2018

Set type: genes associated with a phenotype

Genes (18):
copb-1, vha-2, ani-1, copz-1, vha-9, chc-1, rab-5, sec-23, vha-1, sar-1, vha-4, vha-19, vha-13, sec-24.1, ani-2, copb-2, snap-29, copg-1
